Set: tumorsuppressor
Species: Homo sapiens
Database: Harmonizome dataset GeneRIF Biological Term Annotations
Set type: biological term
Association: gene-biological term associations from literature-supported statements describing functions of genes
Measurement: association by literature curation

Genes (128):
- RUNX1 (RUNX family transcription factor 1)
- GNAT1 (G protein subunit alpha transducin 1)
- MAPK10 (mitogen-activated protein kinase 10)
- MIR126 (microRNA 126)
- ARB2A (ARB2 cotranscriptional regulator A)
- GJB2 (gap junction protein beta 2)
- PRDM1 (PR/SET domain 1)
- LYN (LYN proto-oncogene, Src family tyrosine kinase)
- KIF1B (kinesin family member 1B)
- SRPX (sushi repeat containing protein X-linked)
- MAPK7 (mitogen-activated protein kinase 7)
- EMP2 (epithelial membrane protein 2)
- KLF6 (KLF transcription factor 6)
- MLH1 (mutL homolog 1)
- MIR502 (microRNA 502)
- SMAD5 (SMAD family member 5)
- OPCML (opioid binding protein/cell adhesion molecule like)
- XIRP1 (xin actin binding repeat containing 1)
- CSRNP1 (cysteine and serine rich nuclear protein 1)
- EPAS1 (endothelial PAS domain protein 1)
- MIR215 (microRNA 215)
- GSTP1 (glutathione S-transferase pi 1)
- PPP2R1A (protein phosphatase 2 scaffold subunit Aalpha)
- STAT3 (signal transducer and activator of transcription 3)
- RB1CC1 (RB1 inducible coiled-coil 1)
- MEN1 (menin 1)
- LIMD1 (LIM domain containing 1)
- TLX1 (T cell leukemia homeobox 1)
- RASSF1 (Ras association domain family member 1)
- TLX3 (T cell leukemia homeobox 3)
- MYCN (MYCN proto-oncogene, bHLH transcription factor)
- SMAD4 (SMAD family member 4)
- PALB2 (partner and localizer of BRCA2)
- XPO5 (exportin 5)
- CDKN1B (cyclin dependent kinase inhibitor 1B)
- THEMIS2 (thymocyte selection associated family member 2)
- IGFBP7 (insulin like growth factor binding protein 7)
- JUN (Jun proto-oncogene, AP-1 transcription factor subunit)
- RUNX3 (RUNX family transcription factor 3)
- PTCH1 (patched 1)
- CDH1 (cadherin 1)
- HNRNPA2B1 (heterogeneous nuclear ribonucleoprotein A2/B1)
- ZBTB4 (zinc finger and BTB domain containing 4)
- ERRFI1 (ERBB receptor feedback inhibitor 1)
- MDC1 (mediator of DNA damage checkpoint 1)
- EGFR (epidermal growth factor receptor)
- EZH2 (enhancer of zeste 2 polycomb repressive complex 2 subunit)
- MDM2 (MDM2 proto-oncogene)
- MIR486-1 (microRNA 486-1)
- MYO1A (myosin IA)
- NOTCH3 (notch receptor 3)
- CADM4 (cell adhesion molecule 4)
- RB1 (RB transcriptional corepressor 1)
- F2R (coagulation factor II thrombin receptor)
- PROX1 (prospero homeobox 1)
- EPHA3 (EPH receptor A3)
- CYB5A (cytochrome b5 type A)
- TP53 (tumor protein p53)
- FHIT (fragile histidine triad diadenosine triphosphatase)
- STMN1 (stathmin 1)
- RASSF2 (Ras association domain family member 2)
- HACE1 (HECT domain and ankyrin repeat containing E3 ubiquitin protein ligase 1)
- EGR2 (early growth response 2)
- DCC (DCC netrin 1 receptor)
- CHD5 (chromodomain helicase DNA binding protein 5)
- PTEN (phosphatase and tensin homolog)
- CDK2AP1 (cyclin dependent kinase 2 associated protein 1)
- SNORD50A (small nucleolar RNA, C/D box 50A)
- SOX6 (SRY-box transcription factor 6)
- FOXO3 (forkhead box O3)
- NPTX2 (neuronal pentraxin 2)
- SMARCB1 (SWI/SNF related BAF chromatin remodeling complex subunit B1)
- ESR2 (estrogen receptor 2)
- MIR214 (microRNA 214)
- MIR615 (microRNA 615)
- AIP (AHR interacting HSP90 co-chaperone)
- PEA15 (proliferation and apoptosis adaptor protein 15)
- ADAM15 (ADAM metallopeptidase domain 15)
- AR (androgen receptor)
- BMI1 (BMI1 proto-oncogene, polycomb ring finger)
- GIPC1 (GIPC PDZ domain containing family member 1)
- MSH2 (mutS homolog 2)
- REXO6P (RNA exonuclease 6, pseudogene)
- SERPINB5 (serpin family B member 5)
- TRAF6 (TNF receptor associated factor 6)
- TCEAL7 (transcription elongation factor A like 7)
- PPARG (peroxisome proliferator activated receptor gamma)
- CRISP3 (cysteine rich secretory protein 3)
- TRIM32 (tripartite motif containing 32)
- RECK (reversion inducing cysteine rich protein with kazal motifs)
- MIR34A (microRNA 34a)
- WNT5A (Wnt family member 5A)
- CDKN2C (cyclin dependent kinase inhibitor 2C)
- PLK1 (polo like kinase 1)
- IRF5 (interferon regulatory factor 5)
- FHL1 (four and a half LIM domains 1)
- MIR200B (microRNA 200b)
- OLFM4 (olfactomedin 4)
- MIR150 (microRNA 150)
- ALS2CL (ALS2 C-terminal like)
- ZNF331 (zinc finger protein 331)
- NDRG2 (NDRG family member 2)
- BATF2 (basic leucine zipper ATF-like transcription factor 2)
- MIR185 (microRNA 185)
- NF1 (neurofibromin 1)
- ZNF185 (zinc finger protein 185 with LIM domain)
- BECN1 (beclin 1)
- MIR219A1 (microRNA 219a-1)
- PSMB9 (proteasome 20S subunit beta 9)
- MSMB (microseminoprotein beta)
- SEMA3B (semaphorin 3B)
- SOX11 (SRY-box transcription factor 11)
- MAX (MYC associated transcriptional regulator X)
- CXCL10 (C-X-C motif chemokine ligand 10)
- RBM38 (RNA binding motif protein 38)
- ESR1 (estrogen receptor 1)
- MUC4 (mucin 4, cell surface associated)
- FADD (Fas associated via death domain)
- ARID1A (AT-rich interaction domain 1A)
- DLC1 (DLC1 Rho GTPase activating protein)
- MCPH1 (microcephalin 1)
- ID4 (inhibitor of DNA binding 4)
- PRKAR1A (protein kinase cAMP-dependent type I regulatory subunit alpha)
- NOP53 (NOP53 ribosome biogenesis factor)
- CDKN1A (cyclin dependent kinase inhibitor 1A)
- HPSE (heparanase)
- CYLD (CYLD lysine 63 deubiquitinase)
- ST7 (suppression of tumorigenicity 7)
